Organism: Xenopus laevis
Source: Xenbase phenotype annotations

Genes whose perturbation gives this phenotype (2):
- bmpr1a.S (bone morphogenetic protein receptor type 1A S homeolog): mRNA injection PMID:12533793
- bmpr1a.L (bone morphogenetic protein receptor type 1A L homeolog): mRNA injection PMID:12533793

Phenotype: abnormally localised neural tube
An abnormally localised neural tube.
Identifier: XPO:0103844
Synonyms: abnormal position of neural tube
